Organism: Homo sapiens
Source: RegNetwork

Targets (9):
- SKIL (SKI like proto-oncogene)
- MED9 (mediator complex subunit 9)
- UBE2I (ubiquitin conjugating enzyme E2 I)
- CTBP1 (C-terminal binding protein 1)
- FHL1 (four and a half LIM domains 1)
- RNF2 (ring finger protein 2)
- RING1 (ring finger protein 1)
- RB1 (RB transcriptional corepressor 1)
- CTBP2 (C-terminal binding protein 2)

Regulator: CBX4 (chromobox 4)
